# organelle part

Organism: Homo sapiens
Source: Harmonizome dataset LOCATE Curated Protein Localization Annotations
Set type: cellular component
Association: protein-cellular component associations from low-throughput or high-throughput protein localization assays
Measurement: association by data aggregation

Any constituent part of an organelle, an organized structure of distinctive morphology and function. Includes constituent parts of the nucleus, mitochondria, plastids, vacuoles, vesicles, ribosomes and the cytoskeleton, but excludes the plasma membrane. (Gene Ontology, GO_0044422)

Genes (968):
AAAS, AARS1, AATF, ABCB10, ABCB6, ABCB7, ABCB8, ABO, ABT1, ACAA2, ACADVL, ACSL1, ACSL3, ACSL4, ACSL5, ACSL6, ACTB, ADAR, ADARB1, ADARB2, AFG2A, AGFG1, AHCTF1, AIF1L, AJUBA,
AKAP1, AKAP11, AKAP17A, AKAP6, AKAP9, AKT1S1, ALDH18A1, ALMS1, ALYREF, ANG, ANK1, ANKRD1, ANLN, ANP32E, ANXA2, AP1G1, APEX1, API5, APOLD1, APTX, ARID4B, ARL2BP, ARL4A, ARL5A, ARL6IP4,
ARPC1A, ARPC1B, ARPC2, ARPC3, ARPC4, ASPM, ATL1, ATM, ATP1A1, ATP2A3, ATP5F1B, ATP5IF1, ATPAF2, ATR, ATRX, ATXN7, AURKA, AURKB, AURKC, B3GALT6, B4GALNT2, B4GALT1, B4GALT2, B4GALT3, B4GALT4,
B4GALT6, B4GALT7, BAD, BANF1, BAZ1B, BAZ2A, BBS4, BCAS2, BCL2, BCL2L1, BGLAP, BIK, BIRC5, BLM, BMS1, BNC1, BNIP2, BOP1, BRCA1, BRIX1, BUB3, BUD23, BYSL, BZW2, C19orf53,
C1orf35, C1QBP, CA9, CAMK2A, CANX, CBFA2T2, CBFA2T3, CBX3, CBX5, CCDC59, CCDC86, CCNA2, CCNB1, CCNE1, CCNL1, CCNL2, CCT2, CCT3, CCT4, CCT5, CD68, CD99L2, CDC14A, CDC14B, CDC16,
CDC20, CDC25B, CDC73, CDCA8, CDH23, CDK1, CDK13, CDK2, CDK3, CDK5RAP2, CDK7, CDK9, CDKN2A, CDKN2AIP, CEBPZ, CENPB, CENPE, CENPF, CENPH, CEP131, CEP152, CEP192, CEP250, CEP350, CEP57,
CEP70, CERKL, CETN1, CETN2, CETN3, CHD3, CHD4, CHEK2, CHPF, CKAP5, CLASP1, CMSS1, CNGB1, CNTRL, COL6A6, COX4I1, COX6A2, COX6C, COX7A2, CPAP, CPT1B, CPT1C, CRAT, CRMP1, CRNKL1,
CRYAB, CSNK1A1, CSNK1A1L, CSNK1D, CSNK1E, CSNK2A2, CSNK2B, CSRP1, CSTF1, CTAG1B, CTAG2, CTNNBL1, CTSB, CTU2, CXXC1, CYB5R3, DCAF13, DCTN1, DCTN3, DDB1, DDX1, DDX11, DDX17, DDX18, DDX19A,
DDX19B, DDX21, DDX23, DDX24, DDX27, DDX31, DDX39A, DDX39B, DDX3X, DDX46, DDX47, DDX5, DDX51, DDX52, DDX54, DDX55, DDX56, DEDD, DGCR8, DHODH, DHX15, DHX33, DHX37, DHX8, DHX9,
DIMT1, DIS3, DISC1, DLGAP5, DNAAF5, DNAJA1, DNAJA2, DNAJC30, DNASE1, DNMT1, DNTTIP2, DROSHA, DSP, DUSP11, DYNC1H1, DYNC1I2, DYRK1A, E2F4, ECH1, ECI1, EEF1A1, EEF1A2, EEF1G, EEF2, EFTUD2,
EIF2AK2, EIF2S1, EIF2S2, EIF2S3, EIF3L, EIF4A1, EIF4A3, EIF5A, EIF5A2, EIF5B, EIF6, ELAVL1, ELL, ELOA, EMC2, EMD, EMG1, EP400, EPB41, ERCC2, ERGIC1, ERH, ESF1, ESPL1, EWSR1,
EXOSC1, EXOSC10, EXOSC2, EXOSC3, EXOSC4, EXOSC7, EXOSC8, EXOSC9, FAM156A, FAM186B, FAM32A, FAR1, FCF1, FECH, FEN1, FGF18, FKTN, FRG1, FSD1, FTSJ1, FTSJ3, FUS, FUT1, FUT7, FUT9,
FXR1, FXR2, FYTTD1, GALNT3, GAPDH, GAR1, GCAT, GCN1, GCOM1, GDI2, GEMIN4, GET3, GET4, GIMAP5, GLE1, GLG1, GLIS2, GNAS, GNL3, GOLM2, GOT2, GPATCH4, GRSF1, GRWD1, GTF2F1,
GTF2F2, GTF2H2, GTF2I, GTPBP4, H1-10, H1-3, H1-4, H2AB2, H2AC14, H2BC15, H2BC17, HABP4, HAUS1, HAX1, HDAC1, HDAC2, HDLBP, HEATR1, HIF1A, HK2, HLTF, HMGB2, HMGN1, HMMR, HNRNPA0,
HNRNPA1, HNRNPA2B1, HNRNPAB, HNRNPC, HNRNPF, HNRNPH1, HNRNPH3, HNRNPK, HNRNPL, HNRNPLL, HNRNPM, HNRNPR, HP1BP3, HS6ST1, HSD17B12, HSP90AB1, HSPA1A, HSPA2, HSPA8, HSPA9, HSPD1, ID1, IFI27, IFIT1, IL4I1,
ILF2, ILF3, IMP3, IMP4, INCENP, INTS7, IPO5, IQCK, KAT2B, KATNA1, KATNB1, KATNBL1, KCNJ14, KDM2A, KDM3B, KHDRBS1, KIF11, KIF15, KIF20B, KIF2C, KIN, KLHL7, KPNA3, KPNA4, KPNB1,
KRI1, KRT18, KRT8, LARP1, LATS1, LBR, LETM1, LMNA, LMNB1, LOC81691, LTB4R, LTB4R2, LUC7L2, LY6G5B, LYAR, MACROH2A1, MAD1L1, MAEA, MAK16, MANF, MAOB, MAP3K11, MAP4K4, MAPRE2, MARK4,
MBD1, MCM10, MCM2, MCM3, MCM4, MCM5, MCM6, MCM7, MCRS1, MDFIC, MDH2, MDK, MDM2, MDM4, MDN1, MED21, MEX3B, MFN1, MGAT1, MGAT3, MGST1, MKI67, MLKL, MORF4L1, MPHOSPH10,
MRM2, MROH8, MRPL12, MRPL3, MRTO4, MTM1, MTMR6, MTREX, MTX1, MTX2, MYADML, MYB, MYBBP1A, MYH9, MYOF, NAGPA, NARF, NAT10, NCAPD3, NCAPH, NDC1, NDE1, NDEL1, NDUFA11, NDUFA5,
NDUFA6, NDUFB1, NDUFB5, NDUFB7, NDUFV3, NGDN, NHP2, NIN, NIP7, NIPBL, NKRF, NLE1, NOB1, NOL12, NOL4, NOL6, NOL7, NOL8, NOL9, NOLC1, NONO, NOP10, NOP14, NOP2, NOP53,
NOP56, NOP58, NOP9, NOSIP, NPM1, NRAP, NSA2, NSD2, NSMCE1, NSMCE3, NSRP1, NSUN2, NTMT1, NUAK2, NUCLEOLIN, NUDT16L1, NUDT21, NUDT6, NUMA1, NUP153, NUP188, NUP210, NUP35, NUP37, NUP42,
NUP62, NUP85, NUP88, NUP93, NUSAP1, NVL, NXF1, NXF2, OAS2, OASL, OGFOD2, OLA1, OPA1, P2RY11, P3H4, PA2G4, PACS1, PAFAH1B1, PAK1IP1, PARG, PARN, PARP1, PARP3, PCBP1, PCBP2,
PCGF5, PCM1, PCNA, PCNT, PDCD11, PDCD6, PDE3A, PDE4D, PDE4DIP, PDLIM7, PDS5A, PDZD4, PDZRN4, PELO, PELP1, PES1, PHB1, PHF6, PHLDA1, PINX1, PLCD4, PLEC, PLK1, PLK2, PLK3,
PLK4, PLPP7, PLRG1, PMF1, PMF1-BGLAP, PML, PNKD, PNKP, PNMA1, PNMA2, PNMA3, PNMA8A, PNN, PNO1, POLDIP3, POLR1A, POLR1C, POLR1D, POLR1F, POLR2E, POLR2F, POLR2H, POLR2M, POM121L9P, POP1,
POP4, POP5, POP7, PPAN, PPHLN1, PPIB, PPIF, PPIH, PPP1CA, PPP1CB, PPP1CC, PPP4C, PPP4R1, PPP4R2, PPP4R3B, PQBP1, PRDX1, PREX2, PRICKLE1, PRKAR2B, PRKDC, PRKRIP1, PROCR, PRPF19, PRPF3,
PRPF4, PRPF8, PRPH, PSEN1, PSEN2, PSMA7, PSMC3IP, PSME2, PSMF1, PSPC1, PTBP1, PTGER3, PTHLH, PTP4A1, PUM3, PWP1, PWP2, QARS, RAB31, RAB33B, RABGAP1, RACGAP1, RACK1, RAD17, RAD50,
RAD54L2, RAE1, RANBP1, RANBP2, RAPGEF3, RASL10A, RBBP4, RBBP7, RBM15, RBM19, RBM27, RBM28, RBM3, RBM34, RBM39, RBM4, RBMX, RBPJ, RBX1, RCHY1, RCL1, RECQL, REXO4, RFC1, RFC2,
RFC3, RFC5, RGS6, RIF1, RIOX2, RND3, RNF19A, RNF20, RO60, ROCK1, RP1, RPA3, RPF1, RPF2, RPGR, RPL10, RPL11, RPL12, RPL13, RPL14, RPL15, RPL17, RPL18, RPL22, RPL26,
RPL27A, RPL28, RPL3, RPL31, RPL34, RPL36, RPL4, RPL6, RPL7, RPL8, RPL9, RPLP0, RPLP2, RPP14, RPP21, RPP25, RPP38, RPP40, RPS14, RPS18, RPS19BP1, RPS23, RPS24, RPS27, RPS3A,
RPS4X, RPS6, RPSA, RRN3, RRP1, RRP12, RRP15, RRP1B, RRP7A, RRP8, RRP9, RRS1, RSL1D1, RSL24D1, RTRAF, RUSC1, RUVBL1, RUVBL2, S100A13, S100A16, SAC3D1, SACM1L, SAP18, SART3, SBDS,
SCARA3, SDAD1, SDCCAG8, SDHC, SEC13, SENP3, SEPTIN11, SEPTIN2, SEPTIN7, SEPTIN8, SERF2, SERPINH1, SF3A3, SF3B1, SF3B2, SFPQ, SHFL, SHISA5, SIGMAR1, SINHCAF, SKIC2, SKP1, SLC25A16, SLC25A2, SLC25A20,
SLC25A21, SLC25A29, SLC25A3, SLC25A30, SLC25A35, SLC25A38P1, SLC25A4, SLC25A46, SLC25A47, SLC25A53, SLC29A2, SLC9A7, SLTM, SLX9P1, SMARCA4, SMARCA5, SMC1A, SMC3, SMC4, SMC5, SMG6, SMN1, SNRNP200, SNRNP35, SNRNP70,
SNRPC, SNRPD3, SNU13, SNW1, SOX6, SP110, SPAST, SPATC1, SPATS2L, SPCS2, SPCS2P4, SPOUT1, SPRTN, SQOR, SREBF1, SRP14, SRP19, SRP68, SRP72, SRPK1, SRPRA, SRSF1, SRSF5, SRSF6, SRSF9,
SRY, SSRP1, ST3GAL1, ST3GAL2, ST3GAL3, ST3GAL5, ST6GAL1, STAB1, STX6, STXBP1, SUB1, SUMO2, SUN1, SUN2, SUPT16H, SURF6, SYNCRIP, SYNE1, SYNE2, TACC1, TACC2, TACC3, TAF1, TAF15, TAF1A,
TASP1, TBL3, TCEA1, TCERG1, TCOF1, TEN1, TENT4B, TERT, TFIP11, THAP2, THAP6, TIMM13, TIMM17A, TMA16, TMED10, TMEM43, TMPO, TNFRSF17, TNNI1, TNPO1, TOE1, TOMM22, TOMM34, TOMM70, TOP1,
TOP2A, TOP2B, TOP3A, TOPBP1, TOR1A, TP53, TPO, TPR, TPT1, TRAF3, TRIM56, TRIOBP, TRMT1L, TSEN2, TSPO, TSPYL1, TSPYL2, TSR1, TTC8, TTLL5, TUB, TUBB1, TUBB4B, TUBD1, TUBE1,
TUBG1, TUBGCP2, TUBGCP4, TUBGCP5, TUBGCP6, TUFM, TULP1, TYMS, U2AF2, UBE2I, UBN1, UBTF, UCP3, UNG, UPF3B, UQCRFS1, URB1, URB2, USP49, UTP11, UTP15, UTP25, UTP3, UTP4, UTP6,
VCX3A, VDAC1, VDAC2, VRK1, WAPL, WDCP, WDR12, WDR18, WDR3, WDR36, WDR46, WDR5, WDR55, WDR74, WDR89, WRN, XPO1, XRCC1, XRCC5, XRCC6, XRN2, YPEL1, YPEL2, YWHAE, ZBTB7A,
ZC3H13, ZCCHC17, ZCRB1, ZDHHC3, ZFR, ZMAT2, ZMAT3, ZMYM2, ZNF106, ZNF207, ZNF274, ZNF326, ZNF346, ZNF43, ZNF506, ZNF622, ZNF706, ZPR1

Link: http://locate.imb.uq.edu.au/searchpages/HumanGO:0044422.shtml
